Organism: Danio rerio
Source: Alliance of Genome Resources disease annotations
Evidence codes: IEA electronic annotation

Associated genes (23):
- cdh13 (cadherin 13, H-cadherin (heart)): marker via orthology, IEA based on Cdh13 (Rno)
- cxcr3.1 (C-X-C motif chemokine receptor 3, tandem duplicate 1): marker via orthology, IEA based on CXCR3 (Hsa)
- cxcr3.2 (C-X-C motif chemokine receptor 3, tandem duplicate 2): marker via orthology, IEA based on CXCR3 (Hsa)
- cxcr3.3 (chemokine (C-X-C motif) receptor 3, tandem duplicate 3): marker via orthology, IEA based on CXCR3 (Hsa)
- hbl1 (hexose-binding lectin 1): implicated via orthology, IEA based on MBL2 (Hsa)
- hbl2 (hexose-binding lectin 2): implicated via orthology, IEA based on MBL2 (Hsa)
- hbl4 (hexose-binding lectin 4): implicated via orthology, IEA based on MBL2 (Hsa)
- hmox1a (heme oxygenase 1a): implicated via orthology, IEA based on HMOX1 (Hsa)
- hmox1b (heme oxygenase 1b): implicated via orthology, IEA based on HMOX1 (Hsa)
- itgb2 (integrin subunit beta 2): implicated via orthology, IEA based on ITGB2 (Hsa)
- loxa (lysyl oxidase a): implicated via orthology, IEA based on Lox (Rno)
- mapk1 (mitogen-activated protein kinase 1): implicated via orthology, IEA based on Mapk1 (Rno)
- mbl2 (mannose binding lectin 2): implicated via orthology, IEA based on MBL2 (Hsa)
- mmp20a (matrix metallopeptidase 20a (enamelysin)): marker via orthology, IEA based on Mmp7 (Rno)
- myca (MYC proto-oncogene, bHLH transcription factor a): implicated via orthology, IEA based on Myc (Rno)
- mycb (MYC proto-oncogene, bHLH transcription factor b): implicated via orthology, IEA based on Myc (Rno)
- oaz1a (ornithine decarboxylase antizyme 1a): implicated via orthology, IEA based on OAZ1 (Hsa)
- oaz1b (ornithine decarboxylase antizyme 1b): implicated via orthology, IEA based on OAZ1 (Hsa)
- spp1 (secreted phosphoprotein 1): implicated via orthology, IEA based on SPP1 (Hsa)
- tnfa (tumor necrosis factor a (TNF superfamily, member 2)): implicated via orthology, IEA based on TNF (Hsa)
- tnfb (tumor necrosis factor b (TNF superfamily, member 2)): implicated via orthology, IEA based on TNF (Hsa)
- tp53 (tumor protein p53): implicated via orthology, IEA based on TP53 (Hsa)
- ucp3 (uncoupling protein 3): implicated via orthology, IEA based on UCP3 (Hsa)

Disease: coronary restenosis
Recurrent narrowing or constriction of a coronary artery following surgical procedures performed to alleviate a prior obstruction.
Identifier: DOID:4247
Synonyms: coronary restenoses
Parent terms: is a coronary stenosis
